RPL23
Homo sapiens, miEAA, NPInter precursor

microRNAs (4):
hsa-mir-29c, hsa-mir-448, hsa-mir-181d, hsa-mir-6838
